apoptotic signaling pathway
Drosophila melanogaster, Gene Ontology annotations

The series of molecular signals which triggers the apoptotic death of a cell. The pathway starts with reception of a signal, and ends when the execution phase of apoptosis is triggered.

Identifier: GO:0097190
Synonyms: apoptotic signalling pathway; induction of apoptosis by extracellular signals
Parent terms: is a signal transduction; part of apoptotic process
Child terms with annotated genes: extrinsic apoptotic signaling pathway (1); intrinsic apoptotic signaling pathway (17); mitochondrial outer membrane permeabilization (1)
Aspect: biological process
Evidence codes: IBA biological aspect of ancestor; IDA direct assay; IGI genetic interaction; IMP mutant phenotype

Genes annotated directly (7):
- CG12384 (uncharacterized protein): involved in, IBA
- bisc (biscotti): involved in, IBA
- CG32202 (uncharacterized protein): involved in, IBA
- hid (head involution defective): involved in, IDA PMID:10220397; IGI with Diap1 PMID:10481910; IMP PMID:30379844; IMP PMID:7622034; 1 more
- Prx4 (Peroxiredoxin 4): involved in, IGI with Diap1 PMID:12356728; IMP PMID:12356728
- rpr (reaper): involved in, IGI with Diap1 PMID:10481910; IMP PMID:8628996; IMP PMID:9814703
- grim (grim): involved in, IGI with Diap1 PMID:10481910

Further genes annotated to more specific terms (17):
- ASPP (Ankyrin-repeat, SH3-domain, and Proline-rich-region containing Protein)
- ninaA (neither inactivation nor afterpotential A)
- lok (loki)
- Debcl (Death executioner Bcl-2)
- Fadd (Fas-associated death domain)
- wts (warts)
- Coa8 (Cytochrome c oxidase assembly factor 8)
- XNP (XNP)
- hpo (hippo)
- Dp (DP transcription factor)
- Rbf (Retinoblastoma-family protein)
- nbs (nbs)
- Mekk1 (Mekk1)
- Cdk5 (Cyclin-dependent kinase 5)
- Miro (Mitochondrial Rho)
- p53 (p53)
- Cdk5alpha (Cdk5 activator-like protein)
